Jensen DISEASES
Organism: Homo sapiens
Source: Enrichr
Each entry lists genes associated with a disease.

## Diabetic cataract
Genes: GABRR1, GBA3, CBX4, GALNT16, KIAA1671, SLC5A3

## Diabetic neuropathy
Genes: NTRK1, GLO1, PPY, PNPLA7, MARCHF7, CACNA1H

## Diaphragmatic eventration
Genes: GABRB3, AKT1S1, STRA6, ZFPM2, FBN1

## Diffuse idiopathic skeletal hyperostosis
Genes: COL6A1, CYP26C1, MRAP, IGF1, TMTC1, ACTL8

## Dihydropyrimidine dehydrogenase deficiency
Genes: UGT1A1, DPYS, ADSL, DPYD, UMPS

## Diphyllobothriasis
Genes: CBLIF, MT-CO1, MT-TS2, ACOT13, MT-TL1, MT-ND3, NOTO

## Disseminated intravascular coagulation
Genes: MYH7B, FRMD6, DNAJC6, ELMO1, LINGO1

## Donohue Syndrome
Genes: TM9SF3, INSR, PDLIM1, AURKA, IGF1

## Dowling-Degos disease
Genes: KRT5, POFUT1, PKLR, ATP2A2, ADAR

## Dracunculiasis
Genes: PPP1R14A, ONECUT3, SETDB1, MANEA, PRSS21

## Dressler's syndrome
Genes: CKMT2, CKM, CKMT1B, CKMT1A, CKB

## Drug psychosis
Genes: EPHA5, LHB, HTR2A, HTR1A, DUSP26

## Duane retraction syndrome
Genes: ECEL1, CHRNB3, RAB2B, FGF17, DUSP22, COL25A1

## Dumping syndrome
Genes: SST, GCG, GAST, GIP, INS, NTS, PYY, MLN

## Duodenitis
Genes: CD79A, DEFA5, GAST, ATP12A, MOB1A, S100A8

## Duodenogastric reflux
Genes: SCT, ATP4A, FSCN2, SIX2, CCK, AGER, ATP12A, MLN

## Dysembryoplastic neuroepithelial tumor
Genes: KIAA1549, RBFOX3, AKT3, TUBB3, MVP, FAM131B, OLIG2, MYT1

## Dysgammaglobulinemia
Genes: SLAMF1, CD84, SH2D1A, SH2D1B, LY9, SLAMF6, CD40LG

## Dysplastic nevus syndrome
Genes: ARL11, TNN, TMEM115, CDKN2A, PALLD, BRCA2

## Early myoclonic encephalopathy
Genes: COQ5, AFG3L2, SCML2, NADK2, BEND2

## Echolalia
Genes: DUSP4, GRN, LGALS1, IRGC, B4DTY9

## Eclampsia
Genes: SNORA60, SCARNA11, SLC41A3, SPIN4, ZNF667-AS1, TMEM207, PCDHB7, ENKUR

## Eczema herpeticum
Genes: FLG, DEFB103A, OAS2, TSLP, ATP2A2, DSC1, KLK12

## Embryonal rhabdomyosarcoma
Genes: EML5, LRFN3, Q5XPU7, RDM1, VGLL2

## Embryonal testis carcinoma
Genes: PICSAR, USP13, PPP1R10, RBMY1D, SPANXD

## Emery-Dreifuss muscular dystrophy
Genes: LMNA, FHL1, SYNE1, EMD, TMEM43

## Empty sella syndrome
Genes: SOX3, POMC, TRH, MRPS22, CIART

## Enamel caries
Genes: ALPP, PTCHD3, INO80, MRPL49, SH3GL1, ALPI

## Endocardial fibroelastosis
Genes: IFNA5, NEBL, CA5B, ACTN2, TRIM21

## Endometrial stromal nodule
Genes: NR4A3, YWHAE, NDUFB11, NUTM2A, MME, IFITM1, JAZF1

## Endometriosis of ovary
Genes: HSA-MIR-629-3P, TRIM36, SPOCK2, POLR2G, FMO3

## Endomyocardial fibrosis
Genes: PDGFRA, SLC16A2, FIP1L1, SCX

## Enthesopathy
Genes: PIPOX, MRAP, ROMO1, H19, PHEX

## Eosinophilic gastroenteritis
Genes: CCL26, IL5, CCL11, CSN3, RNASE3

## Eosinophilic meningitis
Genes: YWHAB, HSA-MIR-511-3P, HSA-MIR-511-5P, SNAI2, ADCY4, MIR711, HSA-MIR-1

## Epidemic typhus
Genes: SARS2, SARS1, RPA3, GPT, MRRF

## Epidermolysis bullosa acquisita
Genes: RNF103, CD79A, FCGR2B, HSP90AA1, MATN1, DSG3

## Epidermolysis bullosa simplex
Genes: SPINK9, KRT16, KRT2, SPINK6, KRT9

## Epididymitis
Genes: CRISP2, CRISP1, PSMG3, CES5A, TUBB4B

## Epithelioid sarcoma
Genes: CREB3L2, MIR765, CAPZB, CAMTA1, ZNF444

